Plagl1
Mus musculus, miEAA, NPInter mature

microRNAs (17):
- mmu-miR-137-3p
- mmu-miR-142a-3p
- mmu-miR-1953
- mmu-miR-22-3p
- mmu-miR-291a-3p
- mmu-miR-291b-3p
- mmu-miR-294-3p
- mmu-miR-302c-3p
- mmu-miR-374b-3p
- mmu-miR-380-3p
- mmu-miR-450b-3p
- mmu-miR-455-3p
- mmu-miR-540-3p
- mmu-miR-574-3p
- mmu-miR-682
- mmu-miR-7a-1-3p
- mmu-miR-96-5p
